microRNA set: Ces3a
Species: Mus musculus
Database: miEAA, miRTarBase mature

microRNAs (1):
mmu-miR-155-3p
